Organism: Mus musculus
Source: Gene Ontology annotations
Aspect: biological process
Evidence codes: IEA electronic annotation; ISO sequence orthology

Genes annotated directly (1):
- Macroh2a1 (macroH2A.1 histone): involved in, IEA; ISO

GO term: negative regulation of protein localization to chromosome, telomeric region
Any process that stops, prevents or reduces the frequency, rate or extent of protein localization to chromosome, telomeric region.
Identifier: GO:1904815
Synonyms: down regulation of protein localisation to chromosome, telomeric region; down regulation of protein localization to chromosome, telomeric region; down regulation of protein localization to telomere; down-regulation of protein localisation to chromosome, telomeric region; down-regulation of protein localization to chromosome, telomeric region; down-regulation of protein localization to telomere
Parent terms: is a negative regulation of protein localization; is a regulation of protein localization to chromosome, telomeric region
Regulates: negatively regulates protein localization to chromosome, telomeric region
